# pantoprazole pharmacodynamics pathway

Organism: Homo sapiens
Source: Rat Genome Database Pathway Ontology annotations
Evidence codes: EXP inferred from experiment

The pathway of pantoprazole-target interaction and of the biochemical or physiological responses to drug. Pantoprazole is a compound in the class of proton pump inhibitors used in the treatment of acid-related disorders. Genetic variations can cause differences in the response of the organism to the drug.

Genes annotated directly: EXP from SMPDB (11):
- ATP4A (ATPase H+/K+ transporting subunit alpha)
- ATP4B (ATPase H+/K+ transporting subunit beta)
- CA1 (carbonic anhydrase 1)
- CCKBR (cholecystokinin B receptor)
- CHRM3 (cholinergic receptor muscarinic 3)
- CLIC2 (CLIC family member 2)
- GAST (gastrin)
- HRH2 (histamine receptor H2)
- SLC26A3 (solute carrier family 26 member 3)
- SST (somatostatin)
- SSTR4 (somatostatin receptor 4)

Identifier: PW:0001890
Parent terms: is a pantoprazole drug pathway
